Disease: Cerebral Infarction
Species: Homo sapiens
Database: Comparative Toxicogenomics Database
Identifier: MESH:D002544

Marker or mechanism genes (7):
- ADH1B (alcohol dehydrogenase 1B (class I), beta polypeptide): PMID 15534263
- HBA1 (hemoglobin subunit alpha 1): PMID 1634355
- MMP2 (matrix metallopeptidase 2): PMID 16846501
- MMP9 (matrix metallopeptidase 9): PMID 16846501
- NPY (neuropeptide Y): PMID 11821007
- PLAT (plasminogen activator, tissue type): PMID 1579960, 16148626, 18195371, 18544249, 1899364
- PROC (protein C, inactivator of coagulation factors Va and VIIIa): PMID 33761690

Therapeutic target genes (2):
- PLAT (plasminogen activator, tissue type): PMID 1579960, 16148626, 18195371, 18544249, 1899364
- PLAU (plasminogen activator, urokinase): PMID 12133459, 16773802
